# positive regulation of chemokine (C-X-C motif) ligand 1 production

Organism: Sus scrofa
Source: Gene Ontology annotations
Aspect: biological process
Evidence codes: IEA electronic annotation

Any process that activates or increases the frequency, rate or extent of chemokine (C-X-C motif) ligand 1 production.

Genes annotated directly (2):
- IL17F (interleukin 17F): involved in, IEA
- IL17RA (interleukin 17 receptor A): involved in, IEA

Identifier: GO:2000340
Synonyms: positive regulation of CXCL1 production; positive regulation of KC production; positive regulation of keratinocyte derived chemokine production; positive regulation of SCYB1 production
Parent terms: is a positive regulation of chemokine production; is a regulation of chemokine (C-X-C motif) ligand 1 production
Regulates: positively regulates chemokine (C-X-C motif) ligand 1 production
